# PCAT7 (prostate cancer associated transcript 7)

Organism: Homo sapiens
Source: LncTarD

Positively regulated targets (2):
- ELF2 (E74 like ETS transcription factor 2): Nasopharynx carcinoma, ceRNA(miR-134-5p), cancer progression(+); PMID 28728844
- TGFBR1 (transforming growth factor beta receptor 1): Prostate cancer, ceRNA(miR-324-5p), cell metastasis(+);cell invasion(+);cell migration(+);epithelial to mesenchymal transition(+);TGF-beta/SMAD signaling pathway(+); PMID 31925912

Negatively regulated targets (1):
- miR-134-5p: Non-small cell lung cancer, sponge, prognosis(-);tumorigenesis(+); PMID 29275424, 28728844
